Mcrs1 (microspherule protein 1)
Mus musculus, TransmiR v3, ChIP-seq

Level 1: binding at a predicted promoter (21):
- mmu-mir-101c
- mmu-mir-12187
- mmu-mir-12188
- mmu-mir-12197
- mmu-mir-12206
- mmu-mir-138-2
- mmu-mir-187
- mmu-mir-1970b
- mmu-mir-21a
- mmu-mir-23b
- mmu-mir-24-1
- mmu-mir-27b
- mmu-mir-339
- mmu-mir-5619
- mmu-mir-6903
- mmu-mir-6910
- mmu-mir-6929
- mmu-mir-695
- mmu-mir-7006
- mmu-mir-7065
- mmu-mir-7669

Level 2: binding at a promoter supported by high-throughput data (54):
- mmu-let-7i
- mmu-mir-1291
- mmu-mir-186
- mmu-mir-1893
- mmu-mir-1896
- mmu-mir-1929
- mmu-mir-1930
- mmu-mir-1934
- mmu-mir-219b
- mmu-mir-3061
- mmu-mir-3064
- mmu-mir-3066
- mmu-mir-3068
- mmu-mir-3084-1
- mmu-mir-3094
- mmu-mir-30c-1
- mmu-mir-30e
- mmu-mir-320
- mmu-mir-3473d
- mmu-mir-3473g
- mmu-mir-423
- mmu-mir-5121
- mmu-mir-6345
- mmu-mir-6359
- mmu-mir-686
- mmu-mir-6897
- mmu-mir-6900
- mmu-mir-6902
- mmu-mir-6905
- mmu-mir-6907
- mmu-mir-6928
- mmu-mir-6933
- mmu-mir-6942
- mmu-mir-6966
- mmu-mir-697
- mmu-mir-6970
- mmu-mir-6971
- mmu-mir-6975
- mmu-mir-6984
- mmu-mir-6986
- mmu-mir-7002
- mmu-mir-7024
- mmu-mir-7027
- mmu-mir-7033
- mmu-mir-7037
- mmu-mir-7059
- mmu-mir-7068
- mmu-mir-7069
- mmu-mir-707
- mmu-mir-7070
- mmu-mir-7663
- mmu-mir-7674
- mmu-mir-8092
- mmu-mir-8094
